GO term: positive regulation of eosinophil differentiation
Species: Sus scrofa
Database: Gene Ontology annotations
Description: Any process that activates or increases the frequency, rate or extent of eosinophil differentiation.
Identifier: GO:0045645
Synonyms: up regulation of eosinophil differentiation; up-regulation of eosinophil differentiation; upregulation of eosinophil differentiation
Parent terms: is a positive regulation of granulocyte differentiation; is a regulation of eosinophil differentiation
Regulates: positively regulates eosinophil differentiation
Aspect: biological process
Evidence codes: IEA electronic annotation

Genes annotated directly (1):
- TRIB1 (tribbles pseudokinase 1): involved in, IEA
